# Elevated urine L-xylulose level

Organism: Homo sapiens
Source: Human Phenotype Ontology gene annotations

The amount of L-xylulose in the urine, normalized for urine concentration, is above the upper limit of normal.

Genes with this phenotype in their diseases (1):
- DCXR (dicarbonyl and L-xylulose reductase): pentosuria (OMIM:260800)

Identifier: HP:0025742
Parent terms: is a Abnormal urine carbohydrate level
